hair cycle
Rattus norvegicus, Gene Ontology annotations

The cyclical phases of growth (anagen), regression (catagen), quiescence (telogen), and shedding (exogen) in the life of a hair; one of the collection or mass of filaments growing from the skin of an animal, and forming a covering for a part of the head or for any part or the whole of the body.

Identifier: GO:0042633
Parent terms: is a molting cycle
Child terms with annotated genes: hair cycle process (101)
Aspect: biological process
Evidence codes: IBA biological aspect of ancestor; IEA electronic annotation; IEP expression pattern; ISO sequence orthology

Genes annotated directly (3):
- Ptgs2 (prostaglandin-endoperoxide synthase 2): involved in, IEP PMID:19180200
- Dlx3 (distal-less homeobox 3): involved in, IEA; ISO
- Krtap31-1 (keratin associated protein 31-1): involved in, IBA

Genes annotated directly: involved in, ISO (5):
- Krt81 (keratin 81)
- Krt14 (keratin 14)
- Krt83 (keratin 83)
- Krt25 (keratin 25)
- Krt16 (keratin 16)

Genes annotated directly: acts upstream of or within, ISO (4):
Mpzl3 Sox21 Ppp1r13l Ptch2

Further genes annotated to more specific terms (98):
Acvr1b, Alx4, Apc, Apcdd1, Atp7a, Bcl2, Cd109, Cdh3, Celsr1, Col6a1, Ctnnb1, Ctsl, Dbi, Dicer1, Dkk1, Dnase1l2, Dsc1, Dsg4, Dspp, Eda, Edar, Edaradd, Egfr, Ercc2, Ext1,
Farp2, Fgf10, Fgf7, Fgfr2, Foxe1, Foxi3, Foxn1, Foxq1, Fst, Fuz, Fzd3, Fzd6, Gli2, Gnas, Gorab, Hdac1, Hdac2, Hoxc13, Igfbp5, Inhba, Intu, Krt17, Krt27, Krt28, Krt71,
Lama5, Lamc1, Ldb1, Ldb2, Lgr4, Lgr5, Lhx2, Lrig1, Lrp4, Mif, Myo5a, Naglu, Nf1, Ngfr, Nom1, Notch1, Nsdhl, Nsun2, Pdgfa, Pias4, Pla2g10, Psen2, Pum2, Rbpj, Rela,
Rhbdf2, Runx1, Runx3, Sav1, Shh, Smo, Snai1, Sos1, Sostdc1, Sox18, Sox9, Tfap2c, Tgfb2, Tmem79, Tnfrsf19, Tp63, Trpc4ap, Trps1, Tspear, Vangl2, Wnt10a, Zdhhc21, Zmpste24
